Organism: Homo sapiens
Source: Harmonizome dataset Allen Brain Atlas Adult Human Brain Tissue Gene Expression Profiles
Set type: tissue
Association: gene-tissue associations by differential expression of gene across tissues
Measurement: gene expression by microarray

High expression (1640):
TLR10, GABRP, SLC4A8, XIRP2, CRIPTO3, ST13, TOMM20L, HCG22, SLC6A6, DYM, UBA3, MTND4P12, ELOVL7, SMU1, CLDN6, ZNF705D, MISP, PLEKHH2, HRH4, TMEM167A, GBA3, ZNF731P, IRAK2, TRPC2, MSH2,
CCL25, HERC2P2, PRSS47P, SLC12A2, ATP10B, SLC25A46, SNRNP70, RGS5, UBAP1, MTURN, AMD1, HCCAT5, MRPL19, DCAF13, IRAK3, TBX15, POLR2C, METAP1D, CLPB, ZNF146, RIPOR3, CXCL12, ANXA2R, TMEM119, TAOK1,
PLEKHO2, PDGFRB, PCDHA13, A2ML1, UBL3, VCPIP1, ZNF271P, NCOA4, PODXL, PTGFRN, ADAM10, LOC389607, SKIL, MPC1, OR2T6, FAN1, PKP4, SERPINE1, SEMA3G, HSPC081, DFFA, THUMPD3, COA5, RFPL4A, MDM2,
NOL7, C12orf75, ATAD1, FLT1, EPAS1, ASPN, KCNJ10, C11orf24, FOXI1, DLL1, MEI1, TEX46, SMC2, SERPINB9, DENND11, GTF2I, ZBTB37, TMEM165, MTLN, KRTAP4-11, USP32, KDELR2, ADGRF5, CLEC1A, CLIC5,
COBLL1, SLC46A3, TPP2, ALX1, SLC14A2, CMC2, FBXO38, ADGRL4, SLC16A1, LRRFIP2, PBOV1, C12orf76, VPS26C, SLC12A7, CD248, P2RY14, H2AC6, SMAD6, QDPR, GLUL, STAM2, C8orf82, GOLPH3, STAMBP, FHL5,
OR1J4, APIP, RFX5, SIKE1, NUP50, MGAT5, TDRD10, AP4E1, SCARB2, SPACDR, TTLL7, HEMK2, SACM1L, CNDP1, PSMA3, CD4, ZNF708, RTF2, CPOX, HINT3, SLCO3A1, PDZD8, STX8, AGMAT, UBE4A,
PROM2, PSMG2, SPAST, ACYP2, AURKA, UBE2G1, OR2M4, DYNLL2, ST8SIA1, SNX29, BZW1, ESRRB, OR5K3, HOOK3, TMC7, NCKAP5, CCNE2, TAPBPL, DEFB130A, ETS1, DST, ITCH, GHRL, GPR17, ZNF790,
PPP1R12B, LINC02914, SECISBP2L, MAFIP, DMXL1, VEGFA, TRIM5, PLD1, UTP20, RAPGEF3, RWDD1, TMEM63B, TMEM230, SCRN3, LZIC, CENPQ, PNRC2, ZNF367, OR2AK2, RBMS2, ARLN, NAALADL2, XRCC4, SLFN11, CFH,
GPBP1L1, WDR12, HHEX, ASAH2, BBIP1, ACADM, ZAN, PDE8A, OR6N1, DYNC1LI2, ENPP4, SYN3, SILC1, MARCKSL1, TMA16, MYLK2, FXR1, BGN, HSPA4L, KLHL7, NET1, FIRRE, SERTAD2, MUSTN1, PIP4K2A,
PSMC5, INVS, COPA, CD8B, DIPK1C, KIRREL1, EIF2D, SNAP23, SLC35B3, ZNF684, MXRA5, ASAH1, USP8, RNF13, SHROOM4, TRAPPC10, SEPSECS, DIP2A, DIP2B, EMILIN2, OR5AP2, CD79A, WDFY1, RAI14, RANBP6,
DLC1, ARMH4, HEG1, TDH, FN3K, ZEB2, MYO1H, GHITM, KLK4, KIF5B, ABCA8, CD34, OTULIN, ERG, SLC30A5, HIP1R, LIPC, COLEC12, CLPX, ORMDL3, ZDHHC20, CLEC10A, AFG3L2, CDH3, ST6GALNAC3,
NUDT6, CHADL, COPS2, STXBP3, UBR2, LMBR1, GDPD4, PTPRD, OMD, SRD5A3, C1orf174, KYNU, RBPJ, FMNL2, TBC1D4, ATPAF1, RSRP1, CYCS, MAP3K7, CEP135, DEPDC1B, OR2M1P, EDN1, EGLN3, FOXA2,
PEX12, MBNL1, SLF2, AKAP10, OR14C36, OR4N2, LOC100190986, SLC11A2, FRMD4B, SNX1, TATDN3, OR9A2, ETFRF1, FYTTD1, SHB, CLCN5, ABCD3, CPM, ADH1C, EBAG9, PNPT1, VWF, NEDD9, LOC284600, SIX1,
PPM1L, STYXL2, STK24, SGPP1, NCBP3, MBNL2, ASB18, TCP11L2, GM2A, EMP2, SMOC1, CALD1, SDHCP2, DESI1, FBLN2, EXOSC3, ATP11A, PTMA, GNAI3, PTPN21, CTTNBP2, COL3A1, KRTAP20-3, RNF5P1, GIMAP1,
TRPM6, DOCK6, NOX5, ZFP62, DUSP16, TAS2R41, LEMD2, NFKBIZ, HTR3C, LOC441601, GAL3ST2, BROX, MILR1, DMAC2L, WWC2, ABL1, HSD17B4, ZMPSTE24, RCC2, MKRN3, ZNF181, NPHP3, ZNF705A, PPTC7, NEAT1,
PRELID2, CARF, SUPT20H, FAM13C, RAB7B, HAUS2, TBC1D10C, SGK1, CBX3, PRKCSH, LRRC8C, SLC6A1, SUCLA2, RPP30, OR10A4, MOSPD2, EMCN, CLDND1, PECAM1, SMC4, SLC6A13, FOXC1, PPP2R3A, NFYB, CASP10,
SHTN1, GPR15LG, CADM4, SMG1P5, ANLN, NDUFS4, TCF12, TRIM59, GON7, FRYL, BRAP, LAMP1, NBR1, TAF11, LGALS13, ELOVL5, DMRT2, SIK3, MBD2, EOGT, BNIP3L, RHOQ, NIPA1, SPOCK3, TNKS,
BCL2L11, SMIM10, UBXN4, LANCL1, CLEC14A, DDX43, G0S2, PLIN3, HOMEZ, PRPF18, KDR, GUCY1A2, ZNF428, SLC35A5, DAZAP2, FN1, TJAP1, OPA1, LINC01126, NAT1, UFL1, ITPRID1, CHORDC1, SPP1, KLHL6,
LINC00652, FLJ21408, REEP3, SPDYE2, CCDC141, PTPN11, ZNF808, TXLNGY, PREX1, DYNC1I2, LZTS2, TMEM123, OLFML2A, STRN, PITPNA, CCP110, SLC66A3, KCNJ2, DYTN, FAM194C, DNAJC22, KPNB1, LPAR6, FBXO28, SLC8B1,
CFAP144P1, EYA2, LAP3, COL1A2, DOCK9, SPAG16, PREX2, COX7B, ID1, DPEP2, PLA2G12A, ABCG2, ARFGEF1, CFHR3, LIMCH1, ATP5F1C, TAS2R1, ADA, PEX5L, IWS1, SLC5A4, CRNKL1, HOXB7, BORCS8, GNG11,
SLC38A3, ANKRD40, ANGPT4, WWP1, CLIC4, TCEANC2, GALNT15, RHOG, ZNF217, RAB21, FGF7, LINC01249, C4BPA, SPG11, UGT8, PDGFB, KLK15, RNF144B, CYP1B1, OR2T34, DNAJC15, MMS22L, CDK6, SAR1B, SUGT1,
SPECC1, LAMP2, AMPD3, CCDC50, SLC30A1, VDAC2, LTN1, C8orf74, ADGRF5P2, ZNF717, ATG4C, ADGRF2P, PCDHB6, SLC7A2, CAVIN1, HBP1, FAM221A, CASS4, INSIG2, SUOX, PXK, B2M, TMED7, ILRUN, UBE2H,
RGL3, HUNK, TRIM2, LAT2, UBALD2, LOC441454, MOSPD1, SNAPC3, RNF125, PTGDS, DCTN4, MEX3D, CEP97, NOP9, DSEL, EPS8L1, CMTR2, ARMC1, MCL1, ZNF138, PSEN1, NID2, TMEM170A, CD163, RBBP9,
ZNF165, LHFPL2, GAB1, MARVELD2, PLA2G7, DCN, EDNRA, NDUFV3, DIPK1A, PSMC2, BEST1, CDH19, HADHB, DCAF17, DNAJC6, FBH1, SCLY, ARHGAP23, CDK18, ZNF101, OLIG1, ITGA5, TMTC4, POMT2, CNOT11,
PDCD6IP, BTNL9, TMEM98, PPP1R8, ITM2A, DOCK1, TCFL5, MAP4K5, RPEL1, OCLN, BCAS1, OTUD6A, POC1B, ACER3, CTTNBP2NL, SRPX2, CMPK1, SERINC5, DIMT1, LRRC17, MRPL50, ARL5B, TFEB, ABHD17B, SEPTIN4,
GIMAP4, HAPLN1, KCTD21, CA2, EDIL3, ADAMTS4, LRRC3, AIF1L, TMEM144, ZNF317, CDV3, KIF13A, MTMR4, SSR1, ZNF174, SLC24A4, OBSCN-AS1, SLC25A51, THAP10, IGF1R, KLRB1, PBLD, NOS3, ZBTB25, LIMD1,
CYYR1, UMOD, ENPP2, KLHDC1, PTPN6, RERGL, NDUFS1, HUS1B, STX17, MROH5, BCHE, GREM1, FOXF2, IFT54, ACTL8, ABCB7, PRRG1, INTS13, OTUD7B, LDLRAD4, CDK5RAP2, ZNF385A, SRD5A2, MFSD6, CFL2,
OOEP, ERAP2, SLC2A1, PLP1, ENG, DNM2, CPA3, NDST1, ETNK1, TM2D2, DAB2, CCDC88A, SLC25A13, SAMD8, MSL1, MRPL21, P2RX7, YIPF4, ELOVL6, COL11A1, SLAIN1, DENND2D, MYORG, C5orf15, TBC1D7,
IMPDH2, ACTMAP, EPN2, WNT11, ATF6, MEGF10, ASAP3, VRK2, ITIH5, RALB, MS4A15, NME8, DYNLT5, DPY19L1, EIF1, PICALM, PFDN2, UBLCP1, NPC1, MYO6, GPR85, RBMS3, SYNM, ALDOB, MAP4K4,
ZBED3, ITGB1, SACS, URB1-DT, AGA, DNAJC1, H2AX, DTD2, SSX2B, ECM2, RABEP1, MOB3B, DYNC1I2P1, GATAD1, NOC3L, SGPP2, RAP1A, EFHB, CREB5, SLC38A2, KCNQ1, TRPM5, CEP170P1, NOTCH1, PTCD2,
COX6B1, TMED10, FAT1, VCF2, IDH3A, MBP, FGR, VMA22, ZNF664, ITGA8, PMEPA1, HIP1, PLAT, MYO1E, EXOC6B, POLR1HASP, LOC645195, ESRRA, LILRB1, GLO1, PLS3, TMEM44, NUCKS1, MROH7, INA,
SC5D, MIR3667HG, MYBL1, PAPOLA, POFUT4, CNOT1, LOC283701, FAXDC2, DEGS1, GK5, OSBPL9, ETFBKMT, PSMD5, PDPR, CCND1, SEPTIN7, TSEN15, LAMA3, SORT1, WNK1, ESRRG, EPS8, GTF2H2B, ACP4, TSBP1,
KCTD7, KANK4, NDUFA1, ZKSCAN1, TMEM41B, FAR1, HMGB1P1, ADGRE2, CYP2J2, SPANXB1, HSPA2, PDCD10, CALM2, RASSF2, ACER2, ZFP3, FFAR4, COL9A3, IDH3B, ACADSB, ZFP36L2, CABLES2, DMRTA2, SCO1, TFPI,
ACSL5, CLEC2B, CLCN4, MTUS1, NDUFA3, H2AC20, ARPC5, SYNJ2, LOH12CR2, KTN1, SYNJ2BP, STK3, SCD5, SPART-AS1, PCDHB16, ZCCHC24, SIRT2, RASGRP3, ZNF366, UBE2D3, DIO3OS, FERMT1, CAV2, GCA, BOLA3,
CDCA3, BCL2L13, TM6SF1, TMTC2, GIMAP2, SP140, ANAPC5, WASHC4, RP2, HMSD, LOC100130938, FAM149B1, DNAJC18, RNF128, OR2M7, DENND5A, SGK3, SNX18, UVRAG, SPTLC2, IL6ST, IRX6, LRRC32, PCK1, MAP7,
RASSF8, MYH9, PPP1R14A, RNF130, CCDC166, EIF2AK1, TDRD3, TLR3, CDKAL1, ITIH2, GSTA5, ERMP1, SLCO2B1, TCN2, GJC2, TJP1, GRN, CYP27A1, PRKAA1, LOC644450, HNRNPK, SIAH3, MT1F, KLK6, BPNT2,
TAF13, CTNNA1, BIRC7, GATA4, SHQ1, TMEM140, SPATA31J1, CAVIN4, NSL1, ST6GALNAC1, CYTH1, NT5DC1, ADSS2, THOC6, DOCK8, CALHM3, LILRA1, SLC13A3, PIEZO2, TP53INP2, ATP5F1E, AP5M1, THBS2, TMEM125, RASSF4,
CSF2RA, CRTC3, MVB12B, CAPN3, TMEM168, VSIG2, CDKN1A, FAM111A, SOX13, ABITRAM, FOXS1, OAS2, UBE2Q2, IFNA1, KRTAP10-10, NUTM2D, PABIR2, LRP1, MRS2, ADPRH, SNTG2, DNAAF2, TEX2, ANKRD13A, HCK,
KCNH8, BMP6, TOM1L2, ST13P18, ARHGEF10, TWF1, GPER1, TMEM38B, TOR1AIP1, ADAM6, GPC2, NXPE3, CSAG1, RHOU, BTBD8, SGMS1, FLI1, NDUFS7, ECHDC1, PIAS2, A2M, INHBB, ANGEL1, PACS2, HDAC2,
CCDC13, CEP104, FNIP1, SERTAD1, LIFR, PLAAT3, CBARP, CRYAB, FANCF, C4orf33, PLEKHA8P1, MYO9B, OR6C76, LOC728533, OR2L2, SLC47A1, LOC100130691, ARHGAP21, ITGA1, DMKN, SNX13, C17orf75, CDKN2A, SPI1, OCIAD1,
IDO1, PFDN1, PSME4, KCNK5, CXCL6, LINC03122, FUNDC1, ERMN, NAA50, SPSB1, UGT3A1, PEDS1, TFEC, HAGLR, DBNDD2, SPINK8, LOC100130256, SLC9B1P1, EVI2A, SIGLEC17P, PTPDC1, CDK19, SLC30A10, HSD17B3, C10orf90,
FOLH1, SLC38A1, LCE4A, ITPKB, HOXD8, NKX6-2, CBR1, SMIM14, SLC31A2, CHST3, IPO8, RASSF9, NDE1, IFT80, SRGN, DOCK5, FANCI, PDCL, SCP2, EPB41L2, GIMAP8, THAP9, MRPL47, C1GALT1C1, KBTBD2,
RNASE1, DEPDC7, ZBED1, PGGT1B, CERK, HAND1, PLCD3, ASAP2, CCDC15, TTC4, PIGT, DNAI1, CCDC17, GBP2, UACA, RAB7A, PLXNB3, SH3PXD2A, BTBD19, RFTN2, ICOSLG, UBE2J1, LRRC70, CS, COPS5,
CDA, RAB11B, HCRTR2, TRIM16L, GUCY2GP, AHSA2P, NAA15, GPM6B, KPNA1, CHRAC1, GABPB2, GLIPR1L2, COXFA4L2, C19orf53, ATP5PO, GIMAP7, FUBP3, DNAJC27, KIF13B, VWA8, ANKRD34B, ACAD11, TBC1D12, COX6C, APLP1,
BLID, GLTP, ESYT2, RBM6, ZDHHC9, PTPRB, SELENOP, AFF1, C9orf153, FCGR2B, SOCS4, ZNF415, EMC2, HOXA7, SLC48A1, ATP1A2, TIGD4, HIBADH, EDN3, CPSF3, CARD6, RIMKLA, HBD, PRUNE2, TYR,
LPAR1, NDC1, MAGT1, FOXN2, FLT3LG, PF4, TBX2, PACC1, SPATA6, SLED1, CSRP1, PLPP1, ZBTB38, MPDU1, TMEM63A, ZMYM6, ODAPH, FAM107B, CMTM5, MOB1A, PLCL1, NIPBL, OLIG2, APOD, AFDN,
TF, WSB1, SLC16A4, EPPK1, ITGB8, ADAM15, GPR132, MS4A6E, BAG1, TGFA, ASPRV1, MPP1, IGFBP7, TTLL4, PLEKHG3, TTC1, CST7, SHBG, RAB20, NIPAL4, KLF2, TM9SF3, GLDN, ZFYVE16, DUSP22,
HAPSTR1, FGD4, NEK3, DPH3P1, SPATA32, UBE2E1, NDNF, RRM2B, GPAT3, NAA25, LPP, MYO1D, ITGAM, ATP5PD, SOX2-OT, ROBO4, ZNF260, DDI2, RECQL5, LRRC52, C7, TLN1, ACSL1, CNTNAP4, SLC19A3,
CCDC121, PAIP2B, QTRT2, SERPINB6, CERS2, USP6NL, TLCD2, TMEM272, IL17RA, PLAC9, FBXO48, NDUFA5, MCCC2, LIPE, CAB39, XAF1, TMEM171, STAT1, UMAD1, GFM1, ACTRT1, SLC25A32, PNN, TAF12, LINC00029,
APOLD1, OMG, CDC50A, LILRB3, C1orf198, ZNF619, UQCRBP1, C3AR1, SLC9A9, EIF5A2, WDFY4, NFATC4, CLEC3B, SLC35A4, MAGEA6, ITGA2, FDX1, SLC25A40, NRBP2, IL15RA, ATOH8, ZNF488, RFFL, SIGLEC5, FOXR1,
RNF213, PPP4R2, LOC90246, SELPLG, LOC646890, CCN4, DPH3, GPR149, HSPA4, HMX1, TOP1, PHLDB1, EVI2B, AGPAT3, CCNB3, MOG, CSF1R, FAM120B, SLC25A19, TENT2, TNS1, LHPP, TBX5, MYO1F, GATM,
NOBOX, CCNY, BAZ1A, FGFR2, PNPLA5, PDE1C, FRMD5, SERPINB8, VSTM4, NEO1, NFE2L3, FLJ45482, ACTL6A, CXCL3, TEKT4, CASC2, SF3B4, TMEM59, CAPN2, TLR6, STIMATE, PRR5L, LRR1, MSANTD3, ITSN2,
PGBD2, SLC7A5, NOL8, CLCC1, GADD45A, MRPL42, DISC1, AMER2, ITPR3, ANP32D, XKRX, ABHD3, LOC391722, PABPC4L, ISCU, SDE2, BNIP2, LOC729305, IPO11, ZNF295-AS1, COMMD8, RRAS, GSN, ZNF713, PLA2G1B,
NAMPT, FAM181B, IL13RA1, BACE1, DBX1, CDKN1C, RFC5, HDHD2, PPFIBP2, RHBDD1, HSPE1, OGFOD1, SRY, TPT1P9, SP1, KCNMB3, GNG7, AGPAT4, PLA2G4D, PMP22, PCGF5, SLC22A20P, XRCC5, CHKA, AP1G1,
NSMCE3, CEACAM21, LINC00997, FAM187B, ZFAND3, PHLPP1, CARNS1, CCNB1, MUC3A, WIPF1, SHC4, ST3GAL4, SPATA13, NDRG1, MTRES1, PPIC, OSTF1, KATNIP, MED11, PTMS, TMEM204, LAMC3, CNP, SAMSN1, GNRHR,
PIGN, SMG9, PIGY, STX12, CPT1A, ACER1, TSC22D2, ARRDC2, CLCN3, DENND2C, ERLN, LINC00339, MITF, NEK7, IL12RB1, DNMT3A, ACR, SLC25A16, IFNGR1, PDCL3, FAM241A, IGSF3, EPB41L3, ARHGAP22, BBS9,
PARP14, PCDHGA1, HMGB3P22, ZSWIM6, EIF2AK3, TOP1P1, TXNIP, MLKL, C21orf91, LOC100272217, NACC2, SLC10A2, GAB3, DNAI3, ACVR1, DNAJC21, TAPT1-AS1, PSAT1, SLC28A1, NPY6RP, EMC10, SLC7A1, PLA2G12B, SLC25A15, GPSM2,
GRB14, MICALL1, CHRND, LOC100128843, TINAGL1, MTMR10, ATP2A1, C15orf40, PTH1R, KRT222, GTPBP4, C1QTNF8, APOOL, ABHD16B, LNPK, KLC1, LRRC63, PAQR4, KBTBD3, PLOD3, CARD14, PARVG, COL16A1, DPY19L2P3, LIN54,
SGK2, ADO, SEPTIN10, GPR139, SS18, CYB5B, CRACR2A, TBX3, CRYBG3, TICAM2, NOSTRIN, MAN2A1, PIK3C2B, TAFA5, SYPL1, MACF1, GJB1, EPM2A, LIPA, RDX, GNPTG, DHFR, ANKRD44, HSPA1A, DNAJC8,
TLX2, GPR37L1, TMEM87A, SOD2, MYADML2, FOXL1, DNAJB11, TSPAN15, NPAS4, SAMD4A, STMN4, SLC24A2, AUH, ENDOD1, SMTNL1, PRKCQ-AS1, SOX14, ZNRF2, SERPINF2, GART, MAP1LC3B, ZCWPW1, FYCO1, POC5, FOXO4,
RORC, TIMM50, RPN2, ITGAV, HHIP, LOC646513, IL1R1, OR2A14, HERPUD1, LPIN1, ISG15, S1PR5, SLC44A1, SMARCC1, PSG7, LINC00174, GMCL2, LCNL1, ACAN, SLC35G3, RCAN2, ADIPOR1, RHBDL2, LPGAT1, DAAM2,
ACTL7A, PCYOX1L, UGT2B10, TYMSOS, LANCL3, GINS4, PPARD, HOXD1, CAT, HNRNPF, INPP1, GAB2, VPS36, THSD4, BLOC1S5, ACVRL1, ABCB1, DDX60, RBP7, DHRS4L2, LPXN, MINDY3, MTIF3, PDIA3, CCDC126,
SRSF5, VEZF1, NALF1, WDFY3-AS2, EEA1, UQCRB, CCNT2, AASS, TMEM69, HLA-C, DERL2, TRPC5, ANKRD29, DCUN1D1, DSCAML1, SMOC2, PPARGC1A, CKMT2, SPTLC1, FUT8-AS1, RNF135, VEGFC, GPR62, USP31, MAPRE1,
TAS2R50, SH3BP4, ATP4B, BAMBI, MRPL35, UPF2, NPR3, RUNX1, BEND6, PPP2R1B, ANK2, MKLN1, PAXBP1, RABGAP1L, LOC100288560, ZNF22, TRPV3, TRAK2, ARHGEF1, SLC31A1, TFDP2, FA2H, GOLGA7, F13A1, RHOT1,
NAPA, PPP6R3, HNF1B, MTREX, LARS1, RBM12B, PCNP, CGAS, CARD8, KLHL4, FNBP1, AQP7P1, TPP1, SLC5A11, ATP5MC3, GNS, MRPS25, LOC100268168, CLDN5, AURKC, MGC16275, LMCD1, ADGRA2, IL4R, ABTB2,
TMEM135, SGCD, APOL3, RHNO1, FAM53B, NEFH, VAMP3, GABRR1, PPP1R2, CBFB, RTKN, VWA2, SLC39A8, QNG1, CREB3L2

Gene list: globose nucleus, left
